Organism: Homo sapiens
Source: Enrichr library Virus-Host PPI P-HIPSTer 2020
Set type: human proteins that interact, or are predicted to interact, with a virus or viral protein
Resource: http://phipster.org/

Genes (31):
- APP (amyloid beta precursor protein)
- BAG3 (BAG cochaperone 3)
- BRCA1 (BRCA1 DNA repair associated)
- CBX5 (chromobox 5)
- CTNNB1 (catenin beta 1)
- CUL1 (cullin 1)
- ELAVL1 (ELAV like RNA binding protein 1)
- EP300 (EP300 lysine acetyltransferase)
- FN1 (fibronectin 1)
- HDAC1 (histone deacetylase 1)
- HSPA4 (heat shock protein family A (Hsp70) member 4)
- ITGA4 (integrin subunit alpha 4)
- NPM1 (nucleophosmin 1)
- PFAS (phosphoribosylformylglycinamidine synthase)
- RB1 (RB transcriptional corepressor 1)
- RBL1 (RB transcriptional corepressor like 1)
- RBL2 (RB transcriptional corepressor like 2)
- SFN (stratifin)
- SIRT1 (sirtuin 1)
- STAT1 (signal transducer and activator of transcription 1)
- SUMO2 (small ubiquitin like modifier 2)
- TP53 (tumor protein p53)
- TRIM28 (tripartite motif containing 28)
- UBD (ubiquitin like modifier D)
- VCP (valosin containing protein)
- YWHAB (tyrosine 3-monooxygenase/tryptophan 5-monooxygenase activation protein beta)
- YWHAE (tyrosine 3-monooxygenase/tryptophan 5-monooxygenase activation protein epsilon)
- YWHAG (tyrosine 3-monooxygenase/tryptophan 5-monooxygenase activation protein gamma)
- YWHAH (tyrosine 3-monooxygenase/tryptophan 5-monooxygenase activation protein eta)
- YWHAQ (tyrosine 3-monooxygenase/tryptophan 5-monooxygenase activation protein theta)
- YWHAZ (tyrosine 3-monooxygenase/tryptophan 5-monooxygenase activation protein zeta)

Set: Barmah Forest virus full_polyprotein 1..2411
